Gene list: PMC3904823-pone.0084611.s009.docx-0-DOX48 On MCF7 - UP 550 Edge 3 1
Species: Homo sapiens
Database: Enrichr library Rummagene signatures
Study: PMC3904823
Set type: gene sets mined from supplementary tables of open-access papers
Resource: https://rummagene.com/

Labelled up (452):
PSAP NME1-NME2 COX6B1 ISG20 ATP6V1F MCOLN1 MAP7D1 ESRRA MRPL33 LAMTOR2 NACC2 BASP1 DEXI H2BC13 PDLIM7 IRX2 GPAA1 ATP6V0C CIAO2B DYNLL1 MFGE8 CEBPB HPCAL1 CTH ADCK5
PTPN1 SSR4 UFSP1 PSMB6 RHBDD2 XPC BCAP31 LAPTM4B CDC25B ANXA2P2 ADM GLIPR2 AP3B2 DEDD2 RASD1 H2AC8 HFE COX8A STOM CFL1 ZDHHC8 CCNQ FGFRL1 CST3 ENDOG
SIRPA CNPY2 ATP6V0E1 NOMO3 ADAM15 RNASET2 EHD1 B2M SLC29A4 TSPAN4 NENF SLC33A2 NME2P1 PIGT INPPL1 PHPT1 ABCB6 NINJ1 ATP6V0D1 MGAT1 PNPO AHCYL1 CLTA ZNF324B SERPINE2
NEU1 FOXC1 MTCH1 ZNF324 ARPC2 RBM42 DHRS3 CD81 SLC25A25 ESPN PRKAB1 H2AC19 CDR2L FBXO22 DGKQ MDK ROM1 SLC9A1 RTL8A MAP1LC3B2 KREMEN2 METRN FGFR3 HOXC13 PRR7
LAMC1 GUK1 FADS1 NOMO1 POR FUCA1 ATP6V1E1 UBE2F SERPINA3 AEN TFF3 SLC49A4 GADD45G TSPO VASN DUSP5 SERTAD1 ARFGAP1 TMBIM6 PRDX6 ARHGEF18 ATOX1 CCND3 DDOST CYTH2
DPYSL4 ACLY STX16 RFNG H2AC25 RAP1GAP TMA7B SURF1 H2AC21 H2AJ GPC1 BUD23 DCAF7 GPS2 TAP1 GABARAPL2 UBA52 RHOC TUBA4A PRDX1 BTG2 RRAGA MMP15 GPS1 SOD2
INPP1 DCXR CIB1 RALGDS SMAP2 FKBP2 OTUB1 RBM38 IL17D UPP1 SERPINB1 H3-3A PAM16 MXD4 EPAS1 NUDT16L1 BAIAP2 SYVN1 CCS RBPMS2 ISG15 AVPI1 PSMB10 POLR2A LRP10
MRPL53 AP2S1 SLC25A39 SLC2A8 CORO1B LASP1 CYB5R1 ANXA2 HRAS CABYR TMEM134 CRELD2 ADA FASN P4HTM TNFRSF10B PEPD HIC2 DRAP1 MDH2 TMEM208 FTL SDF4 MAFB PSMB4
NCOA4 ITPRIPL2 ATP6AP1 NOTCH1 PRDX5 VPS37D TMEM158 KAT8 ACAA1 CDKN1A ABHD5 GRIN2C PHYH SLC7A5 ALDH4A1 LRPAP1 NIBAN2 RPN2 H2AC20 EIF3I PKM B4GALT1 SAC3D1 RAB37 ACADVL
EIF4G1 GRPEL1 NTRK1 GYG1 BRMS1 CKS2 IMP3 PEX16 HES6 TENT5A RPN1 MRPL41 DNAJB2 UNKL ADCY3 HSPA1A CRISPLD2 VCL ATP1A1 SUSD6 RTL8B CCDC92 AGPAT2 ID2 CCDC3
GALR2 CTNNA1 IDH2 PHLDA2 G6PD MRPS12 SBF1 GLB1 SLC6A8 YWHAG TMA7 DHDH LMNA S100A13 GM2A STUB1 NDUFA7 COX5B DBI SDC1 UQCRQ HAGH JAG2 ATP6V0B SDC4
CCM2 SELENOS DDX24 TAX1BP3 BMP1 ATP5MF CTSL SELENOK PGD TSC22D3 ZNF622 EXOC7 CDIPT H1-2 TNFRSF10C ZNF593 CTSB AP1S1 TSC22D1 CKAP4 SAT1 FZD9 GNS H3-5 RHBDF1
RAB7A CHSY1 FSCN1 SCYL1 UBB DGUOK BMP7 CD14 PSMD8 ZNF263 PPM1D TESK1 MSX1 CLPTM1 FAM53C MLEC MED19 SERPINH1 SYNM ACTG2 KIAA2013 SOD1 CTSV BAX NPEPL1
TPI1 CHPF MAP1LC3B POLR2L TLCD1 SLC3A2 EI24 H2AC4 HTATIP2 DOLK GPX4 SERF2 SPNS1 PGAP6 FAM89A BLOC1S4 PRNP CAPNS1 HPS6 ATP1B3 NXF1 EIF4A3 SPHK1 ADRM1 BSG
TBX2 DACT3 LMF2 NDUFA13 MIB2 GPRC5C RHBDF2 POLR2H CDC37 STX5 RTL8C CSNK2B TFF1 SFN ODC1 WDR1 UNC93B1 MRPS6 TRAPPC2L HES2 MANF NADSYN1 KCTD5 YIF1A NME2
NSMF GADD45A TYMS NARF IRAK1 CEBPA REXO2 PTTG1IP EIF2B2 NDUFB2 ATF3 ZNHIT1 UBL5 GLS2 CYFIP2 ACTA2 PRMT1 CYC1 GHITM RRBP1 BRPF1 SQSTM1 RPL34 TP53I13 SULF2
GADD45B ISCU TMEM115 DPM3 SCAND1 IKBKG AGBL5 SRF GRN ZDHHC9 H2AC18 MYL6 ABTB3 CHPF2 HBEGF PINK1 SLC30A3 ACOT7 MAN1B1 CD276 FDX2 SLC41A3 LAMP1 NME1 TSPAN17
CALML5 POLDIP3 TNFRSF10A NMB TOR3A CNFN AURKAIP1 GDF15 RABAC1 ALDOA PHETA1 YBX3 CLTB HOXA5 GLTP TNFRSF10D ARPC5L AK1 SNTB2 RPS27L NOMO2 TMED9 CD151 GNAS TESC
P4HA2 ECH1
